microRNA set: FRS-mediated FGFR2 signaling
Species: Homo sapiens
Database: miEAA, miRPathDB Reactome mature

microRNAs (14):
hsa-miR-140-5p, hsa-miR-206, hsa-miR-27a-3p, hsa-miR-376c-3p, hsa-miR-429, hsa-miR-433-3p, hsa-miR-4632-3p, hsa-miR-4643, hsa-miR-543, hsa-miR-548b-3p, hsa-miR-622, hsa-miR-6716-5p, hsa-miR-6826-5p, hsa-miR-7109-3p
